Therapeutic Target Database, literature-reported target

Drugs by highest clinical status
Investigative: PMID21802293C66 (inhibitor)

Function: Non-receptor tyrosine-protein kinase which phosphorylates DOK1 on tyrosine residues. Also phosphorylates KHDRBS1/SAM68 and VIM on tyrosine residues. Phosphorylation of KHDRBS1 is EGF-dependent.
EC number: EC 2.7.10.2
Synonyms: C20orf148
Gene: SRMS
Target: Tyrosine-protein kinase Srms (SRMS)
